protein ubiquitination
Danio rerio, Gene Ontology annotations

The process in which one or more ubiquitin groups are added to a protein.

Identifier: GO:0016567
Synonyms: protein ubiquitinylation; protein ubiquitylation
Parent terms: is a protein modification by small protein conjugation
Child terms with annotated genes: protein polyubiquitination (77); protein monoubiquitination (14); protein autoubiquitination (7)
Aspect: biological process
Evidence codes: IBA biological aspect of ancestor; IDA direct assay; IEA electronic annotation; IMP mutant phenotype; IPI physical interaction; ISS sequence or structural similarity

Genes annotated directly (11):
- mib1 (MIB E3 ubiquitin protein ligase 1): acts upstream of or within, IDA PMID:15013799; IDA PMID:17196985 | involved in, IEA; IBA
- asb11 (ankyrin repeat and SOCS box containing 11): involved in, ISS; IBA; IEA
- marchf8 (membrane-associated ring finger (C3HC4) 8): acts upstream of or within, IDA PMID:24752240 | involved in, IEA
- ccnf (cyclin F): involved in, ISS
- keap1b (kelch like ECH associated protein 1b): involved in, IMP PMID:18057000; IEA
- znf598 (zinc finger protein 598): involved in, ISS; IBA; IEA
- vcp (valosin containing protein): involved in, ISS
- keap1a (kelch like ECH associated protein 1a): involved in, IMP PMID:18057000; IEA
- uvssa (UV-stimulated scaffold protein A): involved in, ISS
- marchf2 (membrane-associated ring finger (C3HC4) 2): involved in, ISS; IBA; IEA
- lnx2b (ligand of numb-protein X 2b): acts upstream of or within, IPI with dharma PMID:19668196

Genes annotated directly: involved in, IEA (186):
znrf1 si:dkey-23n7.10 rab40b rnf217 ube2s siah2l trim35-4 zgc:174357 klhl36 si:ch73-335l21.4 si:ch211-198k9.6 mgrn1b rnf157 zbtb16a rnf43 zgc:174355 ftr79 btr18 marchf11 rnf5 socs4 klhl20 rnf8 wsb2 si:dkey-23f9.12
dtx3 uba7 spsb3b fbxo48 trim33 asb5a mylipb fem1c anapc2 ankib1a ttc3 ppp1r11 dtx3la dcaf17 klhl17 socs7 fbxw11a sharpin si:dkey-27d5.4 socs2 wsb1 rnf144b dcaf10 rnf185 fbxo43
anapc4 hecw2b marchf4bl trip12 ambra1b dcaf13 mgrn1a sh3rf1 dcaf1 wdsub1 cul5b si:rp71-45g20.10 spoplb rnf20 rbbp6 si:dkey-3h3.3 cdc26 btr09 tulp4a rnf170 socs6a si:dkey-27d5.5 smurf2 mycbp2 marchf9
trim35-40 huwe1 ube2wb shrprbck1r ubr2 marchf4b zgc:173581 rnf166 rnf25 asb13a.2 mylipa ube2t ube4b klhl13 rnf181 rnf144aa dtx2 marchf1 dda1 rnf40 trim13 ube2wa si:dkey-23f9.11 si:rp71-45g20.11 wdr24
znrf2b hectd1 marchf4a ube4a si:ch211-278j3.3 rnf144ab rnf213a fem1a rfwd3 fbxl7 hecw1b chfr tiparp rnf182 socs5b wwp1 rnf146 syvn1 rnf152 ubox5 zgc:174353 kcmf1 rnf169 fbxw11b arel1
asb12a stub1 LOC558876 klhl12 siah1 rnf41 pex2 asb1 anapc5 klhl25 spopla si:dkey-27d5.13 tmem129 rnf19b ankib1b zmp:0000000524 vcpip1 ubac1 dtx4b si:dkey-23f9.9 anapc15 trim35-3 asb13b ddb2 spop
fbxo5 trim35-31 asb16 ftr78 klhl15 dcaf12 btr26 dtl birc6 mul3 si:busm1-163l24.3 klhl7 parp2 spsb4a e4f1 wwp2 cblc med8 rnf14 rnf123 btr31 ftr14 si:dkey-23f9.8 traf6 kctd6b
fbxo45 herc2 ube2z rnf19a ambra1a nedd4l klhl22 rnf2 dtx3lb.2 trim37 marchf5l

Genes annotated directly: involved in, IBA; IEA (12):
- cul2 (cullin 2)
- cul3a (cullin 3a)
- cul4b (cullin 4B)
- cul5a (cullin 5a)
- fbxo25 (F-box protein 25)
- mkrn1 (makorin, ring finger protein, 1)
- mkrn4 (makorin, ring finger protein, 4)
- uba1 (ubiquitin-like modifier activating enzyme 1)
- uba6 (ubiquitin like modifier activating enzyme 6)
- ubr1 (ubiquitin protein ligase E3 component n-recognin 1)
- ubr3 (ubiquitin protein ligase E3 component n-recognin 3)
- uhrf1 (ubiquitin-like with PHD and ring finger domains 1)

Genes annotated directly: involved in, IBA (17):
anapc7, eipr1, herc3, herc56.2, im:7152348, isg15, kctd13, msl2a, msl2b, rlim, rnf208, rnf220a, rnf223, rnf26, rnf44, si:ch211-59o9.10, ubc

Genes annotated directly: involved in, IEA; IBA (5):
- pcnp (PEST proteolytic signal containing nuclear protein)
- pdzrn3a (PDZ domain containing RING finger 3a)
- pdzrn3b (PDZ domain containing RING finger 3b)
- dcaf15 (DDB1 and CUL4 associated factor 15)
- cbll1 (Cbl proto-oncogene like 1)

Genes annotated directly: involved in, ISS; IEA (7):
- znrf3 (zinc and ring finger 3)
- hace1 (HECT domain and ankyrin repeat containing E3 ubiquitin protein ligase 1)
- fbxl5 (F-box and leucine rich repeat protein 5)
- crbn (cereblon)
- fbxo9 (F-box protein 9)
- klhl3 (kelch like family member 3)
- fbxl15 (F-box and leucine rich repeat protein 15)

Genes annotated directly: involved in, IEA; ISS (4):
- klhl21 (kelch like family member 21)
- rnf168 (ring finger protein 168)
- arih1l (ariadne homolog, ubiquitin-conjugating enzyme E2 binding protein, 1 like)
- arih1 (ariadne ubiquitin-conjugating enzyme E2 binding protein homolog 1 (Drosophila))

Shown not to apply (1):
- nedd8 (NEDD8 ubiquitin like modifier): involved in, IBA

Further genes annotated to more specific terms (38):
aktip, amfrb, anapc1, anapc13, fbxo28, fbxo38, fbxo4, hectd2, kbtbd8, obi1, peli1a, peli3, rc3h1b, rnf115a, rnf115b, rnf180a, rnf220b, shprh, skp2, toporsa, toporsb, traf2a, traf2b, traf3ip2a, traf3ip2b,
traf3ip2l, trim2b, trim3a, trim3b, ube2e3, ube2l3b, ube2q2, ube2ql1, ube2v1, ube2v2, ube3b, ube3c, ube3d
